SLC35F6
Homo sapiens, miEAA, miRTarBase mature

microRNAs (153):
hsa-miR-4758-3p, hsa-miR-20b-5p, hsa-miR-1224-3p, hsa-miR-664a-5p, hsa-miR-6785-5p, hsa-miR-6843-3p, hsa-miR-6808-5p, hsa-miR-7108-3p, hsa-miR-6867-5p, hsa-miR-657, hsa-miR-519d-3p, hsa-miR-106b-5p, hsa-miR-4266, hsa-miR-6780a-5p, hsa-miR-4257, hsa-miR-4695-5p, hsa-miR-512-3p, hsa-miR-6778-3p, hsa-miR-940, hsa-miR-6744-3p, hsa-miR-1273h-5p, hsa-miR-4747-5p, hsa-miR-619-5p, hsa-miR-149-5p, hsa-miR-302a-3p,
hsa-miR-8082, hsa-miR-93-5p, hsa-miR-4309, hsa-miR-520h, hsa-miR-4294, hsa-miR-6514-5p, hsa-miR-550a-3p, hsa-miR-20a-5p, hsa-miR-143-3p, hsa-miR-1193, hsa-miR-302b-3p, hsa-miR-4725-3p, hsa-miR-6893-5p, hsa-miR-4708-5p, hsa-miR-6088, hsa-miR-6511a-5p, hsa-miR-3192-5p, hsa-miR-6790-3p, hsa-miR-1976, hsa-miR-149-3p, hsa-miR-520g-3p, hsa-miR-186-3p, hsa-miR-302e, hsa-miR-3922-3p, hsa-miR-924,
hsa-miR-1827, hsa-miR-7106-5p, hsa-let-7b-5p, hsa-miR-5196-5p, hsa-miR-6514-3p, hsa-miR-574-5p, hsa-miR-4768-3p, hsa-miR-520e-3p, hsa-miR-520d-3p, hsa-miR-3116, hsa-miR-150-5p, hsa-miR-6779-5p, hsa-miR-129-5p, hsa-miR-6847-3p, hsa-miR-520b-3p, hsa-miR-4735-5p, hsa-miR-3176, hsa-miR-4284, hsa-miR-302c-3p, hsa-miR-4438, hsa-miR-372-3p, hsa-miR-2467-3p, hsa-miR-1910-3p, hsa-miR-656-3p, hsa-miR-6883-5p,
hsa-miR-6506-5p, hsa-miR-5589-5p, hsa-miR-590-3p, hsa-miR-302f, hsa-miR-539-5p, hsa-miR-147a, hsa-miR-106a-5p, hsa-miR-6799-5p, hsa-miR-3689a-3p, hsa-miR-6073, hsa-miR-7851-3p, hsa-miR-223-5p, hsa-miR-8055, hsa-miR-4728-5p, hsa-miR-142-3p, hsa-miR-4779, hsa-miR-4781-3p, hsa-miR-6780b-5p, hsa-miR-583, hsa-miR-6504-3p, hsa-miR-4722-5p, hsa-miR-3198, hsa-miR-3612, hsa-miR-1277-5p, hsa-miR-4537,
hsa-miR-8083, hsa-miR-3665, hsa-miR-6878-3p, hsa-miR-4770, hsa-miR-4271, hsa-miR-6504-5p, hsa-miR-490-3p, hsa-miR-5011-5p, hsa-miR-4731-5p, hsa-miR-650, hsa-miR-6807-5p, hsa-miR-6783-5p, hsa-miR-214-5p, hsa-miR-3689c, hsa-miR-3689b-3p, hsa-miR-4534, hsa-miR-3064-5p, hsa-miR-4536-5p, hsa-miR-378a-5p, hsa-miR-568, hsa-miR-921, hsa-miR-6821-3p, hsa-miR-661, hsa-miR-17-5p, hsa-miR-30b-3p,
hsa-miR-4757-5p, hsa-miR-6086, hsa-miR-1226-3p, hsa-miR-6811-3p, hsa-miR-190a-3p, hsa-miR-7151-3p, hsa-miR-526b-3p, hsa-miR-219b-3p, hsa-miR-6872-3p, hsa-miR-4775, hsa-miR-640, hsa-miR-3174, hsa-miR-200c-5p, hsa-miR-377-5p, hsa-miR-373-3p, hsa-miR-1205, hsa-miR-4455, hsa-miR-520a-3p, hsa-miR-5089-5p, hsa-miR-1289, hsa-miR-4794, hsa-miR-550b-3p, hsa-miR-2392, hsa-miR-6746-3p, hsa-miR-520c-3p,
hsa-miR-6818-5p, hsa-miR-302d-3p, hsa-miR-6848-3p
